RNA polymerase complex
Dictyostelium discoideum, Gene Ontology annotations

Any complex that possesses RNA polymerase activity; generally comprises a catalytic subunit and one or more additional subunits.

Identifier: GO:0030880
Synonyms: multisubunit RNA polymerase
Parent terms: is a transferase complex, transferring phosphorus-containing groups; is a intracellular protein-containing complex
Child terms with annotated genes: DNA-directed RNA polymerase complex (72); RNA-directed RNA polymerase complex (5)
Aspect: cellular component
Evidence codes: IEA electronic annotation

Genes annotated directly (2):
- rpb4 (DNA-directed RNA polymerase II subunit 4): part of, IEA
- rpc9 (RNA polymerase III subunit): part of, IEA

Further genes annotated to more specific terms (75):
- gtf2f2 (TFIIF subunit)
- rpb10 (RNA polymerase I core subunit)
- gtf2a1 (transcription factor IIA, large chain)
- DDB_G0278761 (NF-X1-type zinc finger-containing protein)
- rpa2 (RNA polymerase I, second largest subunit)
- gtf2h4 (TFIIH subunit)
- DDB_G0268982 (hypothetical protein)
- rrpC (RNA-directed RNA polymerase)
- rpb7 (DNA-directed RNA polymerase II subunit 7)
- taf2 (TFIID subunit)
- taf1 (HAF group protein)
- gtf2e2 (transcription initiation factor IIE subunit beta)
- DDB_G0274483 (hypothetical protein)
- taf13 (TFIID subunit)
- leo1 (RNA polymerase II complex component)
- rpc2 (RNA polymerase III, second largest subunit)
- rpa5 (RNA polymerase I subunit)
- DDB_G0286523 (hypothetical protein)
- polA2 (DNA polymerase alpha subunit B)
- DDB_G0277685 (hypothetical protein)
- taf11 (TFIID subunit)
- rpc25-1 (RNA polymerase III subunit)
- gtf2f1 (transcription initiation factor IIF subunit alpha)
- gtf2e1-1 (transcription factor IIE)
- rpc34 (RNA polymerase III subunit)
- rpb2 (RNA polymerase II core subunit)
- rpb11 (RNA polymerase II core subunit)
- rrpB (RNA-directed RNA polymerase)
- cdk7 (CDK family protein kinase)
- DDB_G0285493 (hypothetical protein)
- rpc5 (RNA polymerase III subunit)
- gtf2e1-2 (transcription factor IIE)
- taf12 (TFIID subunit)
- paf1 (RNA polymerase II-associated factor 1)
- mnat1 (CDK-activating kinase assembly factor MAT1)
- polA1 (DNA polymerase alpha catalytic subunit)
- rpc4 (RNA polymerase III subunit)
- cycH (hypothetical protein)
- gtf2h5 (transcription initiation factor IIH5)
- rpa43 (RNA polymerase I subunit)
- rpb1 (RNA polymerase II core subunit)
- rpc25-2 (RNA polymerase III subunit)
- rpc19 (hypothetical protein)
- ctr9 (RNA polymerase II complex component)
- polA3 (DNA polymerase alpha primase subunit)
- gtf2a2 (transcription factor IIA, small chain)
- rpb6 (RNA polymerase I core subunit)
- DDB_G0279179 (hypothetical protein)
- taf9 (TFIID subunit)
- repD (transcription factor IIH component)
- repB (transcription factor IIH subunit)
- DDB_G0288665 (hypothetical protein)
- cdc73 (RNA polymerase II complex component)
- rpb9 (RNA polymerase II core subunit)
- taf6 (TATA-binding protein-associated-factor)
- DDB_G0280913 (hypothetical protein)
- gtf2h2 (TFIIH subunit)
- gtf2h3 (general transcription factor IIH, polypeptide 3)
- taf7 (TFIID subunit)
- rpb8 (RNA polymerase I core subunit)
- taf5 (TFIID subunit)
- rpc1 (RNA polymerase III, largest subunit)
- rpc3 (RNA polymerase III subunit)
- rrpA (RNA-directed RNA polymerase)
- rpb12 (RNA polymerase I core subunit)
- rpb3 (RNA polymerase II core subunit)
- rpc11 (RNA polymerase III subunit)
- rpb5 (RNA polymerase I core subunit)
- rpa12 (RNA polymerase I subunit)
- DDB_G0285853 (DNA polymerase alpha primase subunit)
- rpa49 (hypothetical protein)
- rpa1 (RNA polymerase I, largest subunit)
- wdr61 (WD40 repeat-containing protein)
- DDB_G0288209 (T7-like mitochondrial DNA helicase)
- gtf2h1 (general transcription factor IIH component)
